Organism: Candida albicans SC5314
Source: Candida Genome Database phenotype annotations

Genes whose perturbation gives this phenotype (1):
- HOG1 (mitogen-activated protein kinase): null, homozygous diploid, classical genetics, Killer toxins From Debaryomyces hansenii PMID:29774204

Phenotype: killer toxin resistance: decreased
The level of resistance to killer toxin, which is encoded on double-stranded RNA viruses carried by some yeast strains.
